Gene set: regulation of endothelial cell apoptotic process
Species: Homo sapiens
Database: Harmonizome dataset GO Biological Process Annotations 2023
Description: Any process that modulates the frequency, rate or extent of endothelial cell apoptotic process. (Gene Ontology, GO_2000351)
Link: http://amigo.geneontology.org/amigo/term/GO_2000351
Set type: biological process
Association: gene-biological process associations from curated gene annotations
Measurement: association by literature curation

Genes (44):
- AKR1C3 (aldo-keto reductase family 1 member C3)
- ANGPT1 (angiopoietin 1)
- ANO6 (anoctamin 6)
- CCL2 (C-C motif chemokine ligand 2)
- CD160 (CD160 molecule)
- CD40 (CD40 molecule)
- CD40LG (CD40 ligand)
- CDH5 (cadherin 5)
- ECSCR (endothelial cell surface expressed chemotaxis and apoptosis regulator)
- FASLG (Fas ligand)
- FGA (fibrinogen alpha chain)
- FGB (fibrinogen beta chain)
- FGG (fibrinogen gamma chain)
- GAS6 (growth arrest specific 6)
- GATA2 (GATA binding protein 2)
- GATA3 (GATA binding protein 3)
- GPER1 (G protein-coupled estrogen receptor 1)
- HLA-G (major histocompatibility complex, class I, G)
- ICAM1 (intercellular adhesion molecule 1)
- IL10 (interleukin 10)
- IL11 (interleukin 11)
- IL13 (interleukin 13)
- IL4 (interleukin 4)
- ITGA4 (integrin subunit alpha 4)
- KDR (kinase insert domain receptor)
- KRIT1 (KRIT1 ankyrin repeat containing)
- MAPK7 (mitogen-activated protein kinase 7)
- MEN1 (menin 1)
- NDNF (neuron derived neurotrophic factor)
- NFE2L2 (NFE2 like bZIP transcription factor 2)
- PAK4 (p21 (RAC1) activated kinase 4)
- PDCD4 (programmed cell death 4)
- PDPK1 (3-phosphoinositide dependent protein kinase 1)
- PLCG1 (phospholipase C gamma 1)
- PRKCI (protein kinase C iota)
- RAMP2 (receptor activity modifying protein 2)
- RGCC (regulator of cell cycle)
- SEMA5A (semaphorin 5A)
- SERPINE1 (serpin family E member 1)
- TEK (TEK receptor tyrosine kinase)
- THBS1 (thrombospondin 1)
- TNF (tumor necrosis factor)
- TNFAIP3 (TNF alpha induced protein 3)
- TNIP2 (TNFAIP3 interacting protein 2)
